Epigenetic regulation of gene expression
Homo sapiens, miEAA, miRPathDB Reactome mature

microRNAs (58):
hsa-miR-26a-5p, hsa-miR-629-5p, hsa-miR-652-3p, hsa-miR-6839-3p, hsa-miR-331-3p, hsa-miR-1293, hsa-miR-4304, hsa-miR-5693, hsa-miR-29c-3p, hsa-miR-1246, hsa-miR-1287-5p, hsa-miR-369-5p, hsa-miR-5004-3p, hsa-miR-6766-5p, hsa-miR-100-5p, hsa-miR-449b-5p, hsa-miR-92a-3p, hsa-miR-200b-3p, hsa-miR-615-3p, hsa-miR-6759-5p, hsa-miR-98-5p, hsa-miR-29b-3p, hsa-miR-34a-5p, hsa-miR-1276, hsa-miR-138-5p,
hsa-miR-1306-3p, hsa-miR-4507, hsa-miR-484, hsa-miR-146a-3p, hsa-miR-4774-5p, hsa-miR-449a, hsa-miR-423-3p, hsa-let-7b-5p, hsa-miR-92b-5p, hsa-miR-193b-3p, hsa-miR-126-3p, hsa-miR-429, hsa-miR-194-5p, hsa-miR-760, hsa-miR-6756-5p, hsa-miR-154-5p, hsa-miR-29c-5p, hsa-miR-4481, hsa-miR-8057, hsa-miR-200c-3p, hsa-miR-186-5p, hsa-miR-4483, hsa-miR-3940-5p, hsa-miR-363-5p, hsa-miR-1238-5p,
hsa-let-7c-5p, hsa-miR-29a-3p, hsa-miR-6745, hsa-miR-4766-5p, hsa-miR-4758-5p, hsa-miR-4745-5p, hsa-miR-6748-5p, hsa-miR-6822-3p
